microRNA set: GO0034260 negative regulation of gtpase activity
Species: Homo sapiens
Database: miEAA, miRWalk GO mature

microRNAs (12):
hsa-miR-16-5p, hsa-miR-193b-3p, hsa-miR-205-5p, hsa-miR-214-3p, hsa-miR-221-3p, hsa-miR-30a-5p, hsa-miR-335-5p, hsa-miR-340-5p, hsa-miR-615-3p, hsa-miR-7-5p, hsa-miR-877-3p, hsa-miR-92a-3p
